spermatogenic failure 67
Rattus norvegicus, Alliance of Genome Resources disease annotations

A spermatogenic failure characterized by globozoospermia that has material basis in homozygous mutation in the CCDC62 gene on chromosome 12q24.31.

Identifier: DOID:0070566
Synonyms: SPGF67
Parent terms: is a autosomal recessive disease; is a male infertility due to globozoospermia
Evidence codes: IEA electronic annotation

Associated genes (1):
- Ccdc62 (coiled-coil domain containing 62): implicated via orthology, IEA based on CCDC62 (Hsa)
